Organism: Bos taurus
Source: Gene Ontology annotations
Aspect: molecular function
Evidence codes: IBA biological aspect of ancestor; IDA direct assay; IEA electronic annotation; ISS sequence or structural similarity

Genes annotated directly (10):
- DDO (D-aspartate oxidase): enables, IDA PMID:3611051; IEA; ISS
- CYB5R3 (cytochrome b5 reductase 3): enables, ISS; IBA
- MMACHC (metabolism of cobalamin associated C): enables, IEA; ISS; IBA
- CYBB (cytochrome b-245 beta chain): enables, ISS; IEA
- TXNRD1 (thioredoxin reductase 1): enables, ISS; IEA
- XDH (xanthine dehydrogenase): enables, IDA PMID:11005854; IEA
- MICAL2 (microtubule associated monooxygenase, calponin and LIM domain containing 2): enables, IEA; ISS
- MICAL3 (microtubule associated monooxygenase, calponin and LIM domain containing 3): enables, IEA; ISS
- MICAL1 (microtubule associated monooxygenase, calponin and LIM domain containing 1): enables, IEA; ISS
- PRODH (proline dehydrogenase 1): enables, IBA; ISS

Genes annotated directly: enables, IEA (25):
- AOX4 (aldehyde oxidase 4)
- ACOX3 (acyl-CoA oxidase 3, pristanoyl)
- DUOX1 (dual oxidase 1)
- MTRR (5-methyltetrahydrofolate-homocysteine methyltransferase reductase)
- ACOXL (acyl-CoA oxidase like)
- DAO (D-amino acid oxidase)
- GULO (gulonolactone (L-) oxidase)
- AOX1 (aldehyde oxidase 1)
- DHCR24 (24-dehydrocholesterol reductase)
- CRY2 (cryptochrome circadian regulator 2)
- KMO (kynurenine 3-monooxygenase)
- ERO1B (endoplasmic reticulum oxidoreductase 1 beta)
- ACOX2 (acyl-CoA oxidase 2)
- NQO2 (N-ribosyldihydronicotinamide:quinone dehydrogenase 2)
- LDHD (lactate dehydrogenase D)
- D2HGDH (D-2-hydroxyglutarate dehydrogenase)
- QSOX1 (quiescin sulfhydryl oxidase 1)
- COQ6 (coenzyme Q6, monooxygenase)
- AOX2 (aldehyde oxidase 2)
- ERO1A (endoplasmic reticulum oxidoreductase 1 alpha)
- KDM1B (lysine demethylase 1B)
- STEAP3 (STEAP3 metalloreductase)
- ACOX1 (acyl-CoA oxidase 1)
- STEAP4 (STEAP4 metalloreductase)
- PCYOX1 (prenylcysteine oxidase 1)

Genes annotated directly: enables, IBA (4):
CYB5R1 MTHFR SQOR PRODH2

GO term: FAD binding
Binding to the oxidized form, FAD, of flavin-adenine dinucleotide, the coenzyme or the prosthetic group of various flavoprotein oxidoreductase enzymes.
Identifier: GO:0071949
Synonyms: oxidized flavin adenine dinucleotide binding; oxidized flavine-adenine dinucleotide binding
Parent terms: is a flavin adenine dinucleotide binding
